Pathway: Sarcosine Oncometabolite Pathway
Species: Rattus norvegicus
Database: SMPDB, Enrichment Map gene sets
Identifier: SMP0002313
Note: members projected from human orthologs

Genes (11):
- Slc44a1 (solute carrier family 44 member 1)
- Bhmt (betaine-homocysteine S-methyltransferase)
- Chdh (choline dehydrogenase)
- Sardh (sarcosine dehydrogenase)
- Mtr (5-methyltetrahydrofolate-homocysteine methyltransferase)
- Shmt1 (serine hydroxymethyltransferase 1)
- Dmgdh (dimethylglycine dehydrogenase)
- Shmt2 (serine hydroxymethyltransferase 2)
- Gnmt (glycine N-methyltransferase)
- Mat2a (methionine adenosyltransferase 2A)
- Aldh7a1 (aldehyde dehydrogenase 7 family, member A1)
